GO term: DNA topoisomerase type I (single strand cut, ATP-independent) activity
Species: Xenopus tropicalis
Database: Gene Ontology annotations
Description: Catalysis of a DNA topological transformation by transiently cleaving one DNA strand at a time to allow passage of another strand; changes the linking number by +1 per catalytic cycle.
Identifier: GO:0003917
Synonyms: type I DNA topoisomerase activity; type I topoisomerase activity
Parent terms: is a DNA topoisomerase activity
Aspect: molecular function
Evidence codes: IBA biological aspect of ancestor; IEA electronic annotation

Genes annotated directly (1):
- actr2 (ARP2 actin-related protein 2 homolog): enables, IBA

Genes annotated directly: enables, IEA; IBA (5):
- top1mt (DNA topoisomerase I mitochondrial)
- top1 (DNA topoisomerase I gene 1)
- top1.2 (DNA topoisomerase I, gene 2)
- top3a (DNA topoisomerase III alpha)
- top3b (DNA topoisomerase III beta)
